Transcription factor: ZNF142 (zinc finger protein 142)
Species: Homo sapiens
Database: ChEA3 tissue library, innate immunity
Content: genes co-expressed with the factor in samples of this tissue

Co-expressed genes (300):
SETD1B, RAVER1, RP11-291L22.9, ATP2A1, SEC16A, CSK, MED12, ZNF384, RPS7P7, KMT2D, ARHGEF1, AKNA, QRICH1, SF3A1, ACTN4, ZMIZ2, CPSF7, CCDC88C, RP11-673D15.7, RP11-274B21.1, RAF1, CEP85, USP4, SUV39H1, CNTRL,
SRCAP, RP11-216N14.7, RNF44, ATXN2L, CES2, SF3B4, POM121, C2orf42, PRMT2IP, SEC24C, RP11-468E2.6, PRRC2A, CRTC2, SPEN, STAT6, NPLOC4, MBD6, MOB3A, LHX4, ANKHD1-EIF4EBP3, RP5-994D16.12, TOP3B, SPOUT1, RP11-6L6.2, NUP214,
SLC67A2, KMT2B, TRAPPC10, MLYCD, RP11-567M21.3, ABCD2, SETD1A, RP11-274B21.2, GMIP, ADGB, NUP50, SP2, WWP2, BRD2, TRMT2A, KDM5C, PHF8, NFATC2IP, HCFC1, PSME3, RBM23, CTB-133G6.1, SNRPA, RPS26P47, PCNX3,
AP002884.2, TP53, PMS2P3, CIC, NUP98, FBRS, PIK3CD, TIRAP, DNAH8, GGA3, AC141586.5, PSMF1, SAMD11P1, MAP2K7, GAPDHP42, ATP5MGP3, CCT8P1, EMSY, ETV6, TNPO1P3, RAD1P2, TCEA1P4, IKZF1, RP11-950K24.2, RP11-894J14.5,
PHF12, AC104978.1, FANCC, GORASP1, SYMPK, ELOCP28, RP11-93O14.1, RP1-207H1.2, RP11-1360M22.2, MTCO2P33, CENPC, ELOCP20, TNPO1P2, RP11-810K23.6, ADAM6, RPL21P106, DBF4B, RP5-828K20.1, ENPP7P6, NMT1, FBRSL1, ZNF962P, CEP72, RP11-58K22.2, IGHJ2,
RP4-535B20.2, CTD-2207O23.3, CICP14, PRR14, PYGO2, LINC00933, IGKV4-1, GTF2IP13, LMAN1L, CCDC97, TSSK6, EP400P1, CBFA2T3, STKLD1, ZNF687, DHX37, TAOK3, NDOR1, ZNF683, UBA1, RP11-438J1.1, UBA52P5, ZNF812P, EP300, ZNF488,
IKBKB, ILDR1, SPDYE5, ACAD10, DNAAF5, PDPK2P, STAG3L3, MPV17L2, UVSSA, SYVN1, FBXO46, RANBP10, IL3, ARID1A, HSH2D, SLC35F4, TRAF6P1, SRRM2, JADE2, POC5, AQR, BAG6, MLLT6, INO80, BTBD6P1,
ZNF355P, TSSK4, ARAF, SSX7, RP11-3D23.1, SMARCD1, PSTK, CENPCP1, RNF6, SPDYE2, GNL3L, TXLNG, SAMD10, MCTS2, BLK, CICP27, RPL32P3, RP11-206L10.2, PXK, SF3A3, CS, BAZ2A, PPIP5K1, AC098614.2, PPP6R1,
GTF2IP12, ZNF335, POLDIP3, FMNL1, XPO6, RP11-466F5.6, CBLN4, TRRAP, DAOA, PTPN23, TSEN54, PROSER3, PRR12, ARHGAP17, SUPT6H, DAPP1, NUP188, ISL2, ENSAP2, SF3A2, H4C16, RP11-355O1.7, VCF1, SEL1L2, UBR4,
CXXC1, GINS3, CHAF1A, RPL5P5, RP11-384K6.6, RPS20P4, TRIM38, PPRC1, PBX2, GPATCH8, MT-CO2, KDM2A, TEX15, NTAN1P2, MT-ND1, WBP11, RPA1, RP11-643G16.4, OR7E126P, TYK2, REPIN1, RPL23A, RP11-274B21.4, ZSCAN25, MUC15,
MTATP6P1, ZNF317, POLR1A, KRT18P63, CREBBP, RAD23A, IL2RG, PSD4, MCPH1, ANKLE1, PGAM5, DAZAP2, FAM157A, CCND3, LRTM3, SLC5A6, CCNP, RP11-123C21.2, USP20, CNOT1, PPP1R2P1, ZNF417, ZNF655, HASPIN, ZNF182,
PIP5K1A, ATP2A3, RP11-369K16.1, PWWP2A, BTBD18, IGHV4-34, BTN2A3P, SPDYE16, TCOF1, BICRA, LRCH4, ATG2A, CLK2, SUPT20H, GRAP2, CICP16, NBEAL1, ALKBH6, KCNRG, SNAPC4, POLR2J3, TRGV1, RNPC3, C1orf159, C1orf87
